# phosphatidylcholine phospholipase C activity

Organism: Bos taurus
Source: Gene Ontology annotations
Aspect: molecular function
Evidence codes: IEA electronic annotation

Catalysis of the reaction: a 1,2-diacyl-sn-glycero-3-phosphocholine + H2O = a 1,2-diacyl-sn-glycerol + H+ + phosphocholine.

Genes annotated directly (1):
- SMPD1 (sphingomyelin phosphodiesterase 1): enables, IEA

Identifier: GO:0034480
Synonyms: phosphatidylcholine phospholipase C-type activity; phospholipase C, acting on phosphatidylcholine
Parent terms: is a C-type glycerophospholipase activity
